Organism: Homo sapiens
Source: Harmonizome dataset DisGeNET Gene-Disease Associations
Set type: disease
Association: gene-disease associations curated from genetic association studies
Measurement: genetic association by data aggregation from genome-wide association and other genetic association studies

Genes (74):
- ABCB4 (ATP binding cassette subfamily B member 4)
- ADH1B (alcohol dehydrogenase 1B (class I), beta polypeptide)
- ADH1C (alcohol dehydrogenase 1C (class I), gamma polypeptide)
- ADIPOQ (adiponectin, C1Q and collagen domain containing)
- AFP (alpha fetoprotein)
- ALB (albumin)
- ANGPT2 (angiopoietin 2)
- AOC2 (amine oxidase copper containing 2)
- AOC3 (amine oxidase copper containing 3)
- APPBP2 (amyloid beta precursor protein binding protein 2)
- BCL2 (BCL2 apoptosis regulator)
- CASP3 (caspase 3)
- CCL5 (C-C motif chemokine ligand 5)
- CCN2 (cellular communication network factor 2)
- CEACAM3 (CEA cell adhesion molecule 3)
- CEACAM5 (CEA cell adhesion molecule 5)
- CEACAM7 (CEA cell adhesion molecule 7)
- CHST3 (carbohydrate sulfotransferase 3)
- CLTC (clathrin heavy chain)
- CRP (C-reactive protein)
- CSF2 (colony stimulating factor 2)
- CXCL8 (C-X-C motif chemokine ligand 8)
- CYP1A2 (cytochrome P450 family 1 subfamily A member 2)
- CYP2C19 (cytochrome P450 family 2 subfamily C member 19)
- CYP2C9 (cytochrome P450 family 2 subfamily C member 9)
- CYP3A4 (cytochrome P450 family 3 subfamily A member 4)
- DLAT (dihydrolipoamide S-acetyltransferase)
- DNMT1 (DNA methyltransferase 1)
- ELANE (elastase, neutrophil expressed)
- F2 (coagulation factor II, thrombin)
- FSTL1 (follistatin like 1)
- GDE1 (glycerophosphodiester phosphodiesterase 1)
- GGTLC1 (gamma-glutamyltransferase light chain 1)
- GNLY (granulysin)
- GPT (glutamic--pyruvic transaminase)
- GSK3B (glycogen synthase kinase 3 beta)
- GSTT1 (glutathione S-transferase theta 1)
- HAMP (hepcidin antimicrobial peptide)
- HLA-DRB1 (major histocompatibility complex, class II, DR beta 1)
- HMGB1 (high mobility group box 1)
- IFI27 (interferon alpha inducible protein 27)
- IGF1 (insulin like growth factor 1)
- IGF1R (insulin like growth factor 1 receptor)
- IGF2 (insulin like growth factor 2)
- IL10 (interleukin 10)
- IL2 (interleukin 2)
- IL6 (interleukin 6)
- KRT18 (keratin 18)
- LGALS3BP (galectin 3 binding protein)
- LOC102724197 (inactive glutathione hydrolase 2)
- MLH1 (mutL homolog 1)
- MMP9 (matrix metallopeptidase 9)
- MPL (MPL proto-oncogene, thrombopoietin receptor)
- MRC1 (mannose receptor C-type 1)
- MSH2 (mutS homolog 2)
- NLRP3 (NLR family pyrin domain containing 3)
- OGG1 (8-oxoguanine DNA glycosylase)
- PSG2 (pregnancy specific beta-1-glycoprotein 2)
- RBM45 (RNA binding motif protein 45)
- RBP4 (retinol binding protein 4)
- SERPINA1 (serpin family A member 1)
- SERPINB1 (serpin family B member 1)
- SERPINB3 (serpin family B member 3)
- SLC26A6 (solute carrier family 26 member 6)
- SLC2A1 (solute carrier family 2 member 1)
- SLC36A1 (solute carrier family 36 member 1)
- SLC4A1 (solute carrier family 4 member 1 (Diego blood group))
- SPP1 (secreted phosphoprotein 1)
- TAP2 (transporter 2, ATP binding cassette subfamily B member)
- TGFB1 (transforming growth factor beta 1)
- THPO (thrombopoietin)
- TNF (tumor necrosis factor)
- TNFRSF8 (TNF receptor superfamily member 8)
- VDR (vitamin D receptor)

Gene set: Lymphoproliferative Disorder Of The Skin
Link: https://www.disgenet.org/browser/0/1/0/C1333177
